Ostium secundum atrial septal defect
Homo sapiens, DisGeNET, all sources

UMLS: C0344724
Class: Congenital Abnormality

Score 0.3 or more (9):
- MYH6 (myosin heavy chain 6)
- NKX2-5 (NK2 homeobox 5)
- GATA4 (GATA binding protein 4)
- GATA6 (GATA binding protein 6)
- ACTC1 (actin alpha cardiac muscle 1)
- TLL1 (tolloid like 1)
- PQBP1 (polyglutamine binding protein 1)
- CITED2 (Cbp/p300 interacting transactivator with ED-rich tail 2)
- TBX20 (T-box transcription factor 20)

Score 0.1 to 0.3 (6):
PTPN11 GDF1 NF1 RPL11 TBX5 TAB2

Score below 0.1, mostly text-mined (22):
F2, F5, ARSD, MTHFR, P2RY12, APOC3, ATP1A2, CHM, COX8A, F3, MSX1, MSX2, NPPB, RENBP, VWF, NNT, STX18, CHDH, LBX2, G6PC3, CLNK, C20orf181
